Organism: Mus musculus
Source: CellMarker 2.0
Tissue: Dorsomedial hypothalamus
Condition: normal

Marker genes (2):
- ArcN: experiment (PMID 34049878)
- Ppp1r17 (protein phosphatase 1, regulatory subunit 17): experiment (PMID 34049878)

Cell type: Neuron, Dorsomedial hypothalamus
Cell Ontology: CL:0000540
Papers: Control of neurogenic competence in mammalian hypothalamic tanycytes. Science advances 2021 (PMID 34049878)
